Organism: Homo sapiens
Source: ChEA3 tissue library, retina
Content: genes co-expressed with the factor in samples of this tissue

Co-expressed genes (300):
ZP3, STAP2, FAM3A, GGT1, ACTR3C, HOGA1, TMEM144, SLC47A1, TCIRG1, RDH13, NAA60, ABCC6, AC090154.1, KDELR1, GPR157, PRKAG3, PTRH1, TMC4, PLEKHA4, CLN3, GRAMD2A, RP5-961K14.2, RBM47, TXNRD2, IGHVII-44-3,
RP11-848P1.9, KLC3, SYT17, MPST, GNPTG, MSRA, ESRP2, AC073657.1, TRPC2, STXBP2, ORAI1, IGHVII-30-43, BCAS4, CLPP, AC005086.2, C1QTNF6, PICK1, AC008171.1, ZIM3, SWSAP1, UNGP1, ZDHHC12, RPL31P60, ARGFX, AL132640.1,
LDLRAD1, PSPN, ELOF1, C1orf105, AL354828.2, PBOV1, GGT5, PRICKLE3, PSG11, PSG6, NUTF2P6, AC004953.1, RP11-1348G14.1, BLOC1S3, RP1-223H12.5, RINL, FAM180A, WNT9B, CH17-60O17.11, IGHVII-44-2D, TMEM91, HRH4, LINC03042, CDHR4, RGMA,
RAB20, SLC39A4, ZNF526, LTBR, MYMK, FLRT2, CHDH, CXCL16, AC007347.1, COLEC10, USP9YP4, APBA3, STPG4, IZUMO2, SPATA31A7, TMEM105, RBM22P2, GHRHR, RP11-333E13.4, GPAA1P2, DMRTC1, AC005281.1, CLPS, ZDHHC24, SIGLEC11,
KB-1980E6.2, RPS6P20, UPK2, BPIFA4P, RHBDL2, HSD3B7, RP11-536C10.13, MTND1P14, IL32, CD300LD, MTCO1P48, SLC39A11, AC110926.4, AC098614.3, AC131263.1, G6PC1, LIMD1, RP11-294C11.8, PRR30, SERPINA9, PRDM11, RP13-401N8.3, SCGB2A2, VENTXP4, CTD-2132H18.5,
STOML1, OR5I1, CCDC27, PRSS16, HNRNPA3P4, OTUD6A, ADCK1, AICDA, SLC36A3, MTND6P20, B3GNT7, POU2AF3, DNAAF6, DYDC1, RP11-98P2.1, TLX1, GLUD2, SLC36A2, TRIM31, SLC35E1, PRSS40A, ERBB4, NINJ1, DHRS4L2, TMEM52B,
RPL23AP7, SSX2B, PNLIPP1, IQANK1, ANXA8L1, RP5-905H7.7, OR52W1, HTR3A, KIF13B, CYB5A, CRTAM, CTC-543D15.1, MTND4LP17, TYRO3, HMGB1P32, GOLGA2P9, ERVMER34-1, MTND2P24, PGM5, ERN2, INSC, NUTM1, DMBT1L1, AC004824.1, AC004824.2,
GGT3P, HNMT, NPAP1P2, CPQ, RP11-570L14.1, OR10K2, HAMP, RP11-163O19.10, AC027612.6, CGA, SULT1A1, TRUB2, G6PC3, ODAPH, ANKRD9, GOLGA6L1, INMT, NEK8, MTND2P33, SLC5A10, SPACA3, MTND2P21, TBC1D1, NBPF6, MTND1P11,
COX6B2, SPMIP11, DOK3, BAGE2, AC008759.1, RP11-432M8.5, RP11-652G5.1, KLF17, SLC15A1, TMC8, CYB561A3, RP11-466F5.6, RPL7L1P1, HACD1, SLIRP-OT1, RP1-190J20.2, ZNF341, GDF5-AS1, CCDC170, TEKT4P2, TNFSF12, HNRNPA1P73, OR4C5, PRKX, AOPEP,
CTRC, STAB2, MUC2, RP11-15J23.1, ANKRD7, RNF222, AC073072.1, RP11-492D6.3, RP13-130D24.1, NFKBID, CTB-23I7.1, GLIS3, PAQR5, OR1L8, RP11-60C6.3, CATSPER2P1, MAGIX, OR10G3, ANKRD30B, SMPD4P1, PLAC8, RILPL1, MTND4P24, LILRB5, NLRP12,
RP11-467J12.4, AC092933.4, USP18, ALG1L2, RP11-88L20.1, DENND2C, TNFAIP8, FAM221B, ICAM4, EPHA1, PYHIN5P, RP11-823P9.3, DAPK2, TERB1, TRBV7-3, POLR1G, SERPINA2, RP11-1109M24.14, ZNF90P3, AKAP4, CTD-2613O8.1, PRSS55, EEF2KMT, ITPRIPL2, AC004381.8,
BTBD7P1, CCR4, EXOC3L2, RAD9B, UBE2D4, MRPS17P1, PRSS27, AC019109.1, AARD, RP11-44M6.3, LRRC69, ETFB, RP11-59H7.1, COL6A4P1, GALNTL5, RP11-1016B18.1, PKD1L2, OR10H3, AC114812.10, ADIPOQ, RP3-499B10.3, BMS1P12, SPDYE22P, RP11-177B4.1, ABRAXAS1

Transcription factor: LYL1 (LYL1 basic helix-loop-helix family member)
